Organism: Mus musculus
Source: miEAA, miRPathDB GO Cellular component mature

microRNAs (5):
mmu-miR-1983 mmu-miR-1b-3p mmu-miR-3097-5p mmu-miR-412-3p mmu-miR-471-3p

microRNA set: integral component of synaptic membrane
